# GOBP_POSITIVE_REGULATION_OF_PROTEIN_LOCALIZATION_TO_CELL_SURFACE

Organism: Mus musculus
Source: MSigDB 2026.2.Mm, GO biological process

positive regulation of protein localization to cell surface

Members (26):
Tyrobp, Stx3, Snx33, Erbb4, Agap2, Hsp90ab1, Tm2d3, Commd1, Map1a, Ric3, Washc1, Tmem35a, Rangrf, Tm9sf4, Ephb2, Synj2bp, Abca12, Cachd1, Abca7, Cd247, Akt1, Gpd1l, Stx4a, Lrig2, Fcer1g,
Tnf

Exact source: GO:2000010
